mitochondrion (GO:0005739)
Danio rerio, FishEnrichr library GO Cellular Component 2018

Set type: genes annotated to a Gene Ontology cellular component

Genes (339):
fdxr, rab38c, hccsb, si:ch73-1a9, cpt1a2b, gk5, LOC103910196, zgc:110319, pink1, isca2, prodh2, trak2, nipsnap2, mtfmt, ogdhb, sccpdha.2, sod2, ptcd3, afg1la, mavs, mmut, nipsnap3a, si:dkey-36g24, hspd1, cpt2,
atp5if1b, cox8a, cox14, pptc7a, suclg1, trub1, tigarb, mtrf1l, psen1, si:ch211-141o9, zgc:162171, bbox1, gstz1, sccpdhb, micos10, mrps23, ndufaf5, elac2, pitrm1, got2a, eci1, gars1, coq8b, opa1, ide,
iars2, gsr, ifi27.1, acod1, romo1, mrps31, si:ch73-141c7, nfu1, mrm1, sdhaf2, cyp11a1.1, metap1d, coa8, mgme1, ethe1, ndufaf6, hadhab, nktr, gfer, LOC100535417, sirt5, park7, mcur1, mrpl37, slc25a39,
agxtb, cox10, ndufaf7, tufm, aldh6a1, ndufa10, aars1, gdap1, coq2, mtfr2, gstk1, mars2, bri3bp, si:zfos-1192g2, dtymk, coq5, alkbh1, gatd3a, acot9.1, mrpl18, dnaja3a, cpt1ab, agtpbp1, si:dkey-190g6, ppid,
mto1, atpaf1, trmt1, aurkaip1, echs1, qtrt2, acad9, ppiab, pdha1b, rexo2, abhd11, ptges, gstk2, slc25a42, acads, lig3, mecr, acaa2, exog, coq4, si:ch211-198n5, hebp2, rhot1a, ivd, araf,
soul2, cpt1b, kmo, fh, etnppl, dnlz, rab32b, d2hgdh, otc, mrpl45, trmt61b, pet117, dmgdh, tmlhe, c1qbp, tk2, gatd3l, nif3l1, si:ch211-207k7, mtfr1l, bcl2l10, sccpdha.1, si:dkey-40m6, txnrd2.2, mtch2,
endog, hsdl1, mccc2, mrps18b, glrx5, tcaim, yme1l1b, isca1, me3, ogdha, fxn, raf1a, ndufaf1, ptcd2, pdha1a, aco2, abhd6b, bckdhb, slc25a24, fis1, dbt, dhodh, pck1, chchd10, slc25a37,
nsun3, ssbp1, ech1, pisd, pck2, adprs, ccdc90b, coq8aa, shmt2, bcat2, mrpl9, wars2, sdhaf4, cdk5rap1, aars2, kifbp, abhd6a, l2hgdh, lias, unga, tigara, mrrf, hadhaa, gtpbp3, mrps26,
prodha, prdx6, atad3, aldh1l2, gcdha, lipt1, diablob, atp5if1a, sardh, bcat1, prkn, fars2, osgepl1, chchd1, ppifb, amt, si:ch73-170l17, me1, LOC101884755, mgst1.1, gckr, acadm, selenoo1, mipepa, lars2,
cmc1, acat2, rab32a, yjefn3, spg7, phykpl, suox, zgc:77375, bada, ppil6, coq6, irg1l, aifm2, badb, rars2, slirp, coq10b, yars2, trmt1l, acadvl, fech, polg, acadl, rfk, trit1,
mthfs, braf, gdap1l1, ogdhl, nipsnap1, hspa9, got2b, hmgcl, bco2b, dnajc11a, gatb, sfxn4, aldh5a1, gcdhb, rtn4ip1, acat1, LOC101882012, diabloa, ifi27.2, crls1, dhfr, cmc2, uqcrfs1, flvcr1, mrm2,
rhot1b, gfm1, vwa8, zgc:172295, mrpl14, mterf3, ecsit, taco1, cox8b, dnm1l, agpat5, me2, mtif2, mtg1, cox20, pebp1, mrps25, bco2a, mtrf1, pxmp2, abat, acadsb, lipt2, usp30, hars,
trmu, bco2l, rhot2, mdh1aa, pptc7b, hccsa.1, si:dkeyp-94h10, si:dkey-85n7, ungb, hibch, ndufaf3, afg1lb, raf1b, lig1, yme1l1a, akap10, prdx5, naxe, bcl2l16, auh, aldh18a1, dnaja3b, mtfr1, gstk4, echdc1,
chchd2, echdc2, pdf, si:dkey-28e7, nubpl, cpt1aa, gatm, ppifa, arg2, si:dkey-188i13, opa3, LOC100534805, zgc:153031, pi4k2a
